impaired placental function
Mus musculus, Mouse Genome Informatics, Mammalian Phenotype annotations of single-gene genotypes

reduction in the ability of the placenta to supply nutrients or remove waste

Identifier: MP:0006372
Synonyms: placental dysfunction; placental insufficiency
Parent terms: is a abnormal placenta physiology

Genes whose perturbation gives this phenotype (6):
- Mapk14 (mitogen-activated protein kinase 14): Mapk14<tm1Nbr>/Mapk14<tm1Nbr> PMID:10949032
- Krt8 (keratin 8): Krt8<tm1Rgo>/Krt8<tm1Rgo> PMID:12771125
- Rtl1 (retrotransposon Gaglike 1): Rtl1<tm1Fuis>/Rtl1<+> PMID:18176565
- Med1 (mediator complex subunit 1): Med1<tm1.1Mpk>/Med1<tm1.1Mpk> PMID:14500757
- Ncoa6 (nuclear receptor coactivator 6): Ncoa6<tm1Hhs>/Ncoa6<tm1Hhs> PMID:15143190
- Hand1 (heart and neural crest derivatives expressed 1): Hand1<tm2(Hand1)Abfi>/Hand1<tm2(Hand1)Abfi> PMID:20737509
